L-alanine transport (GO:0015808)
Mus musculus, miEAA, GO Annotations indirect mature

microRNAs (8):
mmu-miR-26a-5p, mmu-miR-136-5p, mmu-miR-19b-3p, mmu-miR-297a-5p, mmu-miR-377-3p, mmu-miR-17-5p, mmu-miR-15a-5p, mmu-miR-30e-5p
